Organism: Rattus norvegicus
Source: Rat Genome Database disease ontology annotations
Further genes annotated only to more specific terms: 459
Evidence codes: EXP inferred from experiment; IAGP association of genotype and phenotype; IDA direct assay; IEP expression pattern; IMP mutant phenotype; ISO sequence orthology

Genes annotated directly (262):
- Gata4: ISO from CTD PMID:16259952
- Ppp3ca: ISO PMID:12515860; ISO PMID:21273244
- Cyp11b2: IMP PMID:15939810
- Irf4: ISO PMID:23589561
- Shc1: ISO from CTD PMID:19168439
- Igf1r: ISO PMID:18801929
- Ahr: ISO PMID:12665660; ISO from CTD PMID:24247421 | treatment, IEP PMID:23528973
- Glrx3: ISO from CTD PMID:16809552
- Mir30b (microRNA 30b): IEP PMID:23326547
- Prkcz: ISO from CTD PMID:27094369
- Postn: severity, IEP PMID:16414453
- Atp5f1d: treatment, IEP PMID:25880160
- Pak1: ISO PMID:22082674
- H19: ISO PMID:27084844; ISO PMID:27317124; ISO PMID:35139769
- Kcnq1: ISO from ClinVar PMID:12566525
- Mfn2: IEP PMID:27085127; ISO from CTD PMID:17499311; ISO PMID:27565029 | treatment, IEP PMID:27847271; ISO PMID:28503736
- Aoc1 (amine oxidase, copper containing 1): ISO from CTD PMID:6218830
- Dmd (dystrophin): ISO from CTD PMID:23297412
- Il18 (interleukin 18): ISO from CTD PMID:18660453
- Rac1: ISO PMID:16651530; ISO PMID:16698001
- Mir223: ISO PMID:27226563
- Akap5 (A-kinase anchoring protein 5): ISO from CTD PMID:11248077; ISO PMID:11248077
- Mapk8: ISO PMID:12668503
- Ren: ISO PMID:15367398; ISO from CTD PMID:20429690
- Grk3: IEP PMID:20677219
- Has1: IEP PMID:18196276
- Rbp4: ameliorates, ISO PMID:25911613
- Pde5a: treatment, ISO PMID:15665834
- Edn1: ISO from CTD PMID:22198280 | severity, IEP PMID:7771559
- Slc8a1: IDA PMID:15615841; ISO PMID:17446477
- Cs: IDA PMID:12941647
- Dsg2 (desmoglein 2): IEP PMID:26708424; ISO from ClinVar PMID:16199547
- Slc4a1: ISO PMID:17056673
- Lif: ISO from CTD PMID:15226216
- Agtr1a: IEP PMID:11324571; IMP PMID:21367774; ISO PMID:10639182; 1 more
- Egfr: ISO PMID:15652507
- Htr2b: ISO from CTD PMID:15302781
- Tbx21: IEP PMID:29564567
- Mir208a: treatment, IMP PMID:33605072
- Has2: IEP PMID:18196276
- Ace: treatment, IMP PMID:24342267
- Plau (plasminogen activator, urokinase): treatment, IDA PMID:22160250
- Tomm70: IEP PMID:25022898; ISO PMID:25022898
- Raf1: ISO PMID:22826437
- Nppb: IEP PMID:16762434; ISO from CTD PMID:15942707; ISO PMID:21273244 | ameliorates, ISO PMID:24275554 | treatment, IDA PMID:23905381
- Rbm10: IEP PMID:30257214
- Crem: ISO PMID:15569686
- Loxl1: IEP PMID:17378376
- Fgf21: ISO PMID:23771152
- Ppargc1a: IEP PMID:22105890; ISO PMID:14726475
- Vldlr: IEP PMID:8603509
- Anxa2: IEP PMID:10603972
- Chd7 (chromodomain helicase DNA binding protein 7): ISO from ClinVar
- Sirt6: IEP PMID:22335191; ISO from CTD PMID:22335191
- Nos3: IEP PMID:17487232; ISO from CTD PMID:11504159 | treatment, IEP PMID:29331788
- Kcnd3: ISO PMID:23747723
- Slc2a4: ISO from CTD PMID:22221582
- Map1lc3a: treatment, IEP PMID:24998254
- Plpp3: ISO from CTD PMID:28982073
- Gpx3: treatment, IEP PMID:23528973
- Tgfb1: IEP PMID:15542404
- Parp2: treatment, IEP PMID:25281201
- Mfn1: treatment, ISO PMID:28503736
- Agt: IDA PMID:21367774; IDA PMID:24342267; ISO from CTD PMID:11403367; 1 more | treatment, ISO PMID:23188126
- Pogz: ISO from ClinVar PMID:25741868
- Stk11: ISO PMID:17098823
- Rps6kb1: IEP PMID:16540832
- Atg5 (autophagy related 5): treatment, IEP PMID:24998254
- Trpc6: ISO PMID:23212367
- Agtrap: IEP PMID:18725581
- Map2k5: ISO PMID:11387209
- Atp2a2: ISO from CTD PMID:11679415 | treatment, IDA PMID:29792884
- Larp7: ISO from ClinVar PMID:25741868
- Cyp4a3: EXP from CTD PMID:18725507
- Myocd: ISO from CTD PMID:16556869
- Klk1 (kallikrein 1): ISO PMID:17137568
- Ccnd2: ISO from CTD PMID:15576649
- Akt1: ISO PMID:12237475; ISO from CTD PMID:24448315
- Gstm3: treatment, IEP PMID:23528973
- Kdm4a: ISO PMID:21555854
- Hsf1: treatment, IDA PMID:25804640
- Itpr2: ISO from CTD PMID:20616315
- Sec23b: ISO from ClinVar PMID:19561605
- Il6: IEP PMID:15542404
- Nos1: IEP PMID:17673519
- Avpr1a (arginine vasopressin receptor 1A): IMP PMID:18467593
- Vars2: ISO from ClinVar PMID:25741868
- Map3k7: IEP PMID:30854566; ISO PMID:27956576; ISO PMID:32971071; 1 more | ameliorates, ISO PMID:30407523 | treatment, IEP PMID:28821620; ISO PMID:26891723; ISO PMID:31885808; 1 more
- Sin3a: ISO from ClinVar PMID:17576681
- Mt2 (metallothionein 2): ISO from CTD PMID:11309296
- Cyp11a1 (cytochrome P450, family 11, subfamily a, polypeptide 1): IEP PMID:19349910; ISO PMID:19349910
- Vegfa: ISO PMID:12665660
- Dyrk1a: IEP PMID:19906449 | treatment, IEP PMID:24524606; IEP PMID:26619200
- Agtr1b: IEP PMID:11324571
- Atp1a2: IDA PMID:15644428
- Mrtfa: IEP PMID:25633973
- Gstm2: treatment, IEP PMID:23528973
- Acot2: IEP PMID:15292030
- Lyn: IEP PMID:17039281
- Lepr: ISO from CTD PMID:40753433
- Fgf2: IEP PMID:18196276; ISO from CTD PMID:10491406
- Becn1 (beclin 1): IEP PMID:23326547 | treatment, IEP PMID:24998254
- Bmp4 (bone morphogenetic protein 4): ISO PMID:23747723
- Ppard: IDA PMID:15728586; ISO from CTD PMID:20075336
- Il1rl1: severity, ISO PMID:17492053
- Myh7: IEP PMID:1703406; ISO PMID:26597775
- Hmox1: ISO from CTD PMID:15226216
- Pld1: ISO from CTD PMID:15988127
- Ugcg: treatment, IEP PMID:23528973
- Pin1: ISO PMID:23487407
- Dll4: treatment, ISO PMID:23188126
- Ppara: ISO from CTD PMID:22198280
- Mmp2: IEP PMID:16327176
- Cd36: treatment, ISO PMID:26036798
- Idh2: ISO from CTD PMID:27469509
- Ltbp2: ISO PMID:29510080
- Sirt4: ISO from CTD PMID:27099261
- Cyp1b1 (cytochrome P450, family 1, subfamily b, polypeptide 1): ISO from CTD PMID:18725507; ISO PMID:20805442 | treatment, IDA PMID:20805442; IEP PMID:23528973
- Ctf1: ISO from CTD PMID:18400235
- Hrc: ISO from CTD PMID:17030629
- Cav1: IEP PMID:17487232; ISO from CTD PMID:17487232
- Atg16l1: treatment, IEP PMID:24998254
- Adcy10: ameliorates, ISO PMID:29466442
- Nme1: IEP PMID:14559858
- Trpm4: IEP PMID:16966582
- Rrad: ISO from CTD PMID:18056528; ISO PMID:18056528
- Sirt1: treatment, IEP PMID:25281201
- Prkd1: IEP PMID:16648482; ISO PMID:16648482; ISO PMID:24161911 | ameliorates, ISO PMID:18287012; ISO PMID:36172952
- Star: IEP PMID:19349910
- Hdac2: ISO from CTD PMID:18625706; ISO PMID:18849323; ISO PMID:24526703
- Rcan1: IDA PMID:12124198
- Sox4: ISO from CTD PMID:29394407
- Gas6: ISO from CTD PMID:19564549
- Adra1b: ISO from CTD PMID:11278430
- Ebf3: ISO from ClinVar
- Errfi1: ISO PMID:19204184 | treatment, IDA PMID:19204184
- Mir125b2: ISO from CTD PMID:29122578
- Ramp2: IEP PMID:15680493
- Gnaq: ISO PMID:9811897
- Bambi: ISO from CTD PMID:29394407
- Camk2d (calcium/calmodulin-dependent protein kinase II delta): treatment, IEP PMID:26619200
- Adra2a: ISO from CTD PMID:20083574
- Brf1: ISO PMID:18420946
- Rb1: ISO PMID:18420946
- S1pr1: IDA PMID:11549339
- Rock2 (Rho-associated coiled-coil containing protein kinase 2): ISO from CTD PMID:29394407
- Srf: ISO PMID:12909581
- Atf3: ISO PMID:11485922
- Map2k6: ISO PMID:12750397; ISO PMID:15722372
- Bad (BCL2-associated agonist of cell death): treatment, IDA PMID:21921241
- Myh6: IEP PMID:1703406; ISO from CTD PMID:31078745
- Ptger2: treatment, IMP PMID:33822473
- Tnnt2: ISO from CTD PMID:17556660
- Il1b: IEP PMID:15542404; ISO from CTD PMID:15302781
- Dsc2: IEP PMID:26708424
- Opa1: IEP PMID:24388463; ISO PMID:22406748 | treatment, ISO PMID:28503736
- Hif1a: ISO PMID:12665660; ISO from CTD PMID:15942707
- Hand1: IEP PMID:12359233; ISO PMID:12359233
- Srd5a1: ISO PMID:12374776
- Met: IEP PMID:10489112
- Hdac8: treatment, IEP PMID:23868068; ISO PMID:25504627
- Kl: treatment, ISO PMID:23225045
- Egr1: ISO PMID:16025126
- Mybpc3: ISO from CTD PMID:22189562
- Trpc1: ISO from CTD PMID:17174323
- Nfe2l2: treatment, IEP PMID:23528973
- Ndufs3: IEP PMID:24388463
- Mir145: ISO PMID:35139769 | treatment, ISO PMID:35139769
- Cyp2e1: ISO from CTD PMID:18725507
- Hamp: IEP PMID:24424338
- Pik3cg: ISO from CTD PMID:12963636
- S100a1: IDA PMID:12619862
- Tnf (tumor necrosis factor): ISO from CTD PMID:15302781
- Adra2c: ISO from CTD PMID:20083574
- A2m: IDA PMID:12494268
- Mir21: ISO from CTD PMID:17525252; ISO PMID:32040481
- Stox1: ISO PMID:26758611
- Hfe: ISO PMID:28720890
- Ogt: IEP PMID:22128088
- Cpt1b: ISO from CTD PMID:24330405
- Grk2: ISO from CTD PMID:11901213; ISO PMID:23969695 | severity, ISO PMID:25982117
- Pdgfrb: IEP PMID:11973598
- Aars2: ISO from ClinVar PMID:21549344
- Trim63: ISO from CTD PMID:19168726
- Corin: IEP PMID:15191894; ISO PMID:17485366
- Ubtf: ISO PMID:12885411
- Epas1 (endothelial PAS domain protein 1): ISO PMID:14608355
- Pten: IEP PMID:16188065; ISO PMID:11448956
- Cebpb: ISO from CTD PMID:29266779
- Srsf1: treatment, IEP PMID:26619200
- Cox5b: IEP PMID:16132109
- Slc25a4: treatment, IMP PMID:17210842
- Cav3: ISO from CTD PMID:19299911
- Gsn: ISO from CTD PMID:30240538 | treatment, IEP PMID:30240538
- Rbck1: ISO from CTD PMID:17121852
- Pomc: ISO from CTD PMID:19039989
- Yy1: IDA PMID:15567155
- Cabin1: ISO from CTD PMID:11248077
- Top3a: ISO from ClinVar PMID:24509834
- Mapk1: IDA PMID:15607907
- Ankrd1: IDA PMID:10904011
- Src: ISO from CTD PMID:18194989
- Fads2: treatment, IMP PMID:24284026
- Ucp2: ISO from CTD PMID:25703824
- Gsr: treatment, IEP PMID:23528973
- Trim44: IEP PMID:35855640; ISO PMID:35855640 | ameliorates, IMP PMID:35855640
- Klf5: ISO PMID:15098654
- Hand2: IEP PMID:12359233; ISO PMID:12359233; ISO from CTD PMID:29394407
- Timp4: IEP PMID:10067796
- Creld1: ISO from ClinVar PMID:25741868
- Npr1: ISO from CTD PMID:20881240; ISO PMID:9405681
- B3gat3: ISO from ClinVar PMID:16815917
- Mmp9 (matrix metallopeptidase 9): IEP PMID:17207419
- Gsk3b: IEP PMID:19318234; ISO from CTD PMID:17901358
- Spp1: ISO PMID:15534078
- Ep300: IEP PMID:23211718
- Gdf1: exacerbates, ISO PMID:24275554
- Sod2: ISO from CTD PMID:19293248
- Hmgb1: treatment, ISO PMID:23708738
- Prkaa2: ISO from CTD PMID:18812163
- Sri: ISO PMID:11485922
- Anxa5: IEP PMID:10603972
- Nkx2-5 (NK2 homeobox 5): ISO from CTD PMID:28973413
- Cyp2c11: EXP from CTD PMID:18725507
- Htr2a: ISO PMID:20005206
- Klk1c12: ISO PMID:17137568
- Cma1: ISO PMID:11828013
- Rapgef3: IEP PMID:18323524 | susceptibility, ISO PMID:25411381
- Fxyd1: treatment, ISO PMID:24218169
- Pde9a: treatment, IMP PMID:28649129; ISO PMID:25799991; ISO PMID:33464954
- Rhoa: IEP PMID:17184496; ISO PMID:17316608
- Fhl2: ISO from CTD PMID:25358972
- Mtor: IMP PMID:20861467
- Cd38: IMP PMID:18719074
- Igf1: ISO from CTD PMID:10547078
- Fndc5: ISO from CTD PMID:30703374
- Tbx20: ISO from CTD PMID:29394407
- Prkca: IAGP PMID:15792354; ISO from CTD PMID:21565836
- Irx4 (iroquois homeobox 4): ISO PMID:11238910
- Stat3: ISO from CTD PMID:10618415
- Prkce: IAGP PMID:15792354
- Meis1: ISO PMID:26597775
- Notch1: ISO from ClinVar PMID:16025100 | treatment, ISO PMID:23188126
- Il6st: ISO PMID:10219240
- Cd44: IEP PMID:18196276
- Myc: treatment, IDA PMID:22000973
- Hes1: treatment, ISO PMID:23188126
- Itga3: IEP PMID:1835909
- Mir30a: IEP PMID:23326547
- Rela: IDA PMID:15728586
- Kat8: ISO PMID:24802406 | treatment, ISO PMID:24802406
- Arnt: treatment, IEP PMID:23528973
- Prkcd: IAGP PMID:15792354; IEP PMID:15792354
- Cyp1a1: ISO from CTD PMID:18725507 | treatment, IEP PMID:23528973
- Pld2: ISO from CTD PMID:15988127
- Mir23a: ISO PMID:22084234
- Rpph1: ISO PMID:27317124
- Nppa: ISO from CTD PMID:12224825; ISO PMID:26597775 | ameliorates, ISO PMID:24275554 | treatment, IDA PMID:23905381; ISO PMID:23188126
- Il33: ISO PMID:17492053 | treatment, IDA PMID:17492053
- Prkcb: IDA PMID:12887134; ISO from CTD PMID:17121852
- Lep (leptin): ISO from CTD PMID:38906502
- Apln: IEP PMID:16674982; ISO from CTD PMID:30634441

Disease: Cardiomegaly
Enlargement of the HEART, usually indicated by a cardiothoracic ratio above 0.50. Heart enlargement may involve the right, the left, or both HEART VENTRICLES or HEART ATRIA. Cardiomegaly is a nonspecific symptom seen in patients with chronic systolic heart failure (HEART FAILURE) or several forms of CARDIOMYOPATHIES.
Identifier: DOID:9003936
Synonyms: Cardiac Hypertrophy; Enlarged Heart; Heart Enlargement; Heart Hypertrophy
Parent terms: is a heart disease; is a Hypertrophy
Child terms with annotated genes: hypertrichotic osteochondrodysplasia Cantu type (2); geleophysic dysplasia (3); dilated cardiomyopathy (356); Biventricular Hypertrophy (5); Left Ventricular Hypertrophy (165); Right Ventricular Hypertrophy (133)
